Relations of Homo sapiens MAGEB5 in curated interaction databases, through Pathway Commons

MAGEB5 interacts with MYH1 (IntAct/BioGRID) [PMID 30021884].